# retinitis pigmentosa 44

Organism: Rattus norvegicus
Source: Alliance of Genome Resources disease annotations
Evidence codes: IEA electronic annotation

A retinitis pigmentosa that has material basis in mutation in the RGR gene on chromosome 10q23.

Associated genes (1):
- Rgr (retinal G protein coupled receptor): implicated via orthology, IEA based on RGR (Hsa)

Identifier: DOID:0110394
Synonyms: RP44
Parent terms: is a retinitis pigmentosa
